Organism: Aspergillus nidulans FGSC A4
Source: Gene Ontology annotations
Aspect: biological process
Evidence codes: IEA electronic annotation

Genes annotated directly (1):
- skpA (SCF ubiquitin ligase subunit skpA): involved in, IEA

GO term: exit from mitosis
The cell cycle transition where a cell leaves M phase and enters a new G1 phase. M phase is the part of the mitotic cell cycle during which mitosis and cytokinesis take place.
Identifier: GO:0010458
Synonyms: exit from mitotic division; mitotic exit
Parent terms: is a mitotic cell cycle phase transition; part of mitotic nuclear division
